GO term: positive regulation of hepatocyte differentiation
Species: Rattus norvegicus
Database: Gene Ontology annotations
Description: Any process that activates or increases the rate or extent of hepatocyte differentiation.
Identifier: GO:0070368
Synonyms: positive regulation of liver cell differentiation; up regulation of hepatocyte differentiation; up-regulation of hepatocyte differentiation; upregulation of hepatocyte differentiation
Parent terms: is a positive regulation of epithelial cell differentiation; is a positive regulation of multicellular organismal process; is a regulation of hepatocyte differentiation
Regulates: positively regulates hepatocyte differentiation
Aspect: biological process
Evidence codes: IEA electronic annotation; IMP mutant phenotype; ISO sequence orthology

Genes annotated directly (3):
- Mesp1 (mesoderm posterior bHLH transcription factor 1): involved in, IEA; ISO
- Foxa3 (forkhead box A3): involved in, IMP PMID:9878541
- Bmp4 (bone morphogenetic protein 4): involved in, IMP PMID:19229878
